Ehlers-Danlos syndrome kyphoscoliotic type 1
Homo sapiens, Rat Genome Database disease ontology annotations

An Ehlers-Danlos syndrome that is characterized by severe muscle hypotonia at birth, generalized joint laxity, scoliosis at birth, and scleral fragility and rupture of the ocular globe and that has material basis in homozygous or compound heterozygous mutation in the gene encoding lysyl hydroxylase (PLOD1) on chromosome 1p36.

Identifier: DOID:0080734
Synonyms: cerebral gigantism nevo type; EDS6; EDS6A; EDS VI; Ehlers-Danlos syndrome, hydroxylysine-deficient; Ehlers-Danlos syndrome, kyphoscoliotic type
Parent terms: is a autosomal recessive disease; is a Ehlers-Danlos syndrome
Evidence codes: EXP inferred from experiment; IAGP association of genotype and phenotype

Genes annotated directly (3):
- PLOD1 (procollagen-lysine,2-oxoglutarate 5-dioxygenase 1): EXP from CTD PMID:15666309; IAGP from ClinVar; IAGP from OMIM; 15 more
- VPS13D (vacuolar protein sorting 13 homolog D): IAGP from ClinVar PMID:10874315
- MFN2 (mitofusin 2): IAGP from ClinVar
